# Lectin-Induced Complement Pathway

Organism: Rattus norvegicus
Source: SMPDB, Enrichment Map gene sets
Note: members projected from human orthologs

Genes (9):
- C2 (complement C2)
- C3 (complement C3)
- C4a (complement C4A (Rodgers blood group))
- C5 (complement C5)
- C6 (complement C6)
- C8a (complement C8 alpha chain)
- C9 (complement C9)
- Masp2 (MBL associated serine protease 2)
- Mbl2 (mannose binding lectin 2)

Identifier: SMP0063898
